Organism: Rattus norvegicus
Source: Alliance of Genome Resources disease annotations
Evidence codes: IEA electronic annotation

Associated genes (1):
- Gpt2 (glutamic--pyruvic transaminase 2): implicated via orthology, IEA based on GPT2 (Hsa)

Disease: neurodevelopmental disorder with spastic paraplegia and microcephaly
An amino acid metabolic disorder characterized delayed psychomotor development with delayed walking, moderately to severely impaired intellectual development, and poor or absent speech that has material basis in homozygous or compound heterozygous mutation in the GPT2 gene on chromosome 16q11.2. Postnatal microcephaly and spastic paraplegia are also common.
Identifier: DOID:0070542
Synonyms: autosomal recessive mental retardation 49; glutamate pyruvate transaminase 2 deficiency; GPT2 deficiency; GPT2-RELATED CONDITION; GPT2-RELATED NEURODEVELOPMENTAL DISORDER; MRT49
Parent terms: is a autosomal recessive intellectual developmental disorder; is a amino acid metabolic disorder
